fatal mitochondrial disease due to combined oxidative phosphorylation defect type 3
Homo sapiens, GenCC gene-disease validity submissions

Identifier: MONDO:0012512

Genes (1):
- TSFM (Ts translation elongation factor, mitochondrial): strong (autosomal recessive, Labcorp Genetics (formerly Invitae)) PMID:17033963 PMID:20435138; supportive (autosomal recessive, Orphanet) PMID:17033963; strong (autosomal recessive, PanelApp Australia) PMID:22499341 PMID:25037205; definitive (autosomal recessive, Natera)
